heterocycle metabolic process
Homo sapiens, miEAA, miRPathDB GO Biological process mature

microRNAs (242):
hsa-let-7a-3p, hsa-let-7a-5p, hsa-let-7b-3p, hsa-let-7b-5p, hsa-let-7c-3p, hsa-let-7c-5p, hsa-let-7e-5p, hsa-let-7f-1-3p, hsa-let-7f-2-3p, hsa-let-7g-3p, hsa-miR-100-5p, hsa-miR-101-3p, hsa-miR-106a-5p, hsa-miR-106b-3p, hsa-miR-106b-5p, hsa-miR-107, hsa-miR-10a-5p, hsa-miR-10b-5p, hsa-miR-1180-3p, hsa-miR-1181, hsa-miR-1185-1-3p, hsa-miR-1185-2-3p, hsa-miR-1229-3p, hsa-miR-1246, hsa-miR-1255a,
hsa-miR-1255b-5p, hsa-miR-125a-5p, hsa-miR-125b-5p, hsa-miR-1260b, hsa-miR-1277-5p, hsa-miR-128-1-5p, hsa-miR-128-3p, hsa-miR-1296-5p, hsa-miR-1301-3p, hsa-miR-130a-3p, hsa-miR-130b-3p, hsa-miR-133a-5p, hsa-miR-133b, hsa-miR-135a-5p, hsa-miR-138-5p, hsa-miR-139-5p, hsa-miR-141-3p, hsa-miR-143-3p, hsa-miR-144-3p, hsa-miR-144-5p, hsa-miR-145-5p, hsa-miR-146a-5p, hsa-miR-149-5p, hsa-miR-153-3p, hsa-miR-155-5p,
hsa-miR-15a-5p, hsa-miR-15b-5p, hsa-miR-16-5p, hsa-miR-17-3p, hsa-miR-17-5p, hsa-miR-181a-5p, hsa-miR-181b-5p, hsa-miR-181c-5p, hsa-miR-181d-5p, hsa-miR-182-5p, hsa-miR-183-5p, hsa-miR-185-5p, hsa-miR-186-5p, hsa-miR-18a-5p, hsa-miR-190a-3p, hsa-miR-193b-3p, hsa-miR-195-5p, hsa-miR-196b-5p, hsa-miR-198, hsa-miR-199a-3p, hsa-miR-199a-5p, hsa-miR-199b-5p, hsa-miR-19a-3p, hsa-miR-19b-3p, hsa-miR-200a-3p,
hsa-miR-200a-5p, hsa-miR-200b-3p, hsa-miR-200b-5p, hsa-miR-200c-3p, hsa-miR-200c-5p, hsa-miR-202-3p, hsa-miR-203a-3p, hsa-miR-205-5p, hsa-miR-20a-5p, hsa-miR-20b-5p, hsa-miR-21-5p, hsa-miR-2110, hsa-miR-212-3p, hsa-miR-214-3p, hsa-miR-215-5p, hsa-miR-218-5p, hsa-miR-22-3p, hsa-miR-221-3p, hsa-miR-222-3p, hsa-miR-223-3p, hsa-miR-23a-3p, hsa-miR-23b-3p, hsa-miR-24-3p, hsa-miR-25-3p, hsa-miR-26a-5p,
hsa-miR-27a-3p, hsa-miR-27b-3p, hsa-miR-296-3p, hsa-miR-29a-3p, hsa-miR-29b-3p, hsa-miR-29c-3p, hsa-miR-300, hsa-miR-301a-3p, hsa-miR-301b-3p, hsa-miR-302a-5p, hsa-miR-30a-5p, hsa-miR-30b-5p, hsa-miR-30c-5p, hsa-miR-31-3p, hsa-miR-31-5p, hsa-miR-3175, hsa-miR-3177-3p, hsa-miR-3191-5p, hsa-miR-32-5p, hsa-miR-320b, hsa-miR-320c, hsa-miR-324-3p, hsa-miR-324-5p, hsa-miR-326, hsa-miR-329-5p,
hsa-miR-331-3p, hsa-miR-339-3p, hsa-miR-33a-5p, hsa-miR-342-3p, hsa-miR-342-5p, hsa-miR-34a-3p, hsa-miR-34a-5p, hsa-miR-34b-5p, hsa-miR-34c-5p, hsa-miR-361-5p, hsa-miR-3611, hsa-miR-363-3p, hsa-miR-3666, hsa-miR-367-3p, hsa-miR-3680-3p, hsa-miR-378a-3p, hsa-miR-381-3p, hsa-miR-3925-3p, hsa-miR-3973, hsa-miR-410-3p, hsa-miR-422a, hsa-miR-423-3p, hsa-miR-423-5p, hsa-miR-424-5p, hsa-miR-425-3p,
hsa-miR-425-5p, hsa-miR-4262, hsa-miR-4278, hsa-miR-429, hsa-miR-4295, hsa-miR-4302, hsa-miR-4318, hsa-miR-4325, hsa-miR-4447, hsa-miR-4472, hsa-miR-4509, hsa-miR-450b-5p, hsa-miR-452-5p, hsa-miR-454-3p, hsa-miR-4664-5p, hsa-miR-4666a-3p, hsa-miR-4671-5p, hsa-miR-4693-5p, hsa-miR-4712-5p, hsa-miR-4762-5p, hsa-miR-484, hsa-miR-488-5p, hsa-miR-490-5p, hsa-miR-491-5p, hsa-miR-494-3p,
hsa-miR-495-3p, hsa-miR-497-5p, hsa-miR-503-5p, hsa-miR-505-3p, hsa-miR-505-5p, hsa-miR-507, hsa-miR-518c-3p, hsa-miR-519a-3p, hsa-miR-519c-3p, hsa-miR-520d-5p, hsa-miR-524-5p, hsa-miR-541-5p, hsa-miR-548ac, hsa-miR-548at-5p, hsa-miR-548d-3p, hsa-miR-548e-5p, hsa-miR-548n, hsa-miR-550a-3p, hsa-miR-557, hsa-miR-5571-5p, hsa-miR-561-3p, hsa-miR-5681b, hsa-miR-5692a, hsa-miR-582-5p, hsa-miR-605-3p,
hsa-miR-607, hsa-miR-6076, hsa-miR-615-3p, hsa-miR-624-3p, hsa-miR-625-3p, hsa-miR-638, hsa-miR-6512-5p, hsa-miR-652-3p, hsa-miR-664a-3p, hsa-miR-6716-3p, hsa-miR-675-5p, hsa-miR-6797-3p, hsa-miR-6800-5p, hsa-miR-6809-3p, hsa-miR-6820-5p, hsa-miR-6826-5p, hsa-miR-6835-3p, hsa-miR-6838-5p, hsa-miR-6881-5p, hsa-miR-6885-5p, hsa-miR-6887-5p, hsa-miR-6888-5p, hsa-miR-744-5p, hsa-miR-766-3p, hsa-miR-770-5p,
hsa-miR-7844-5p, hsa-miR-8076, hsa-miR-877-3p, hsa-miR-877-5p, hsa-miR-889-3p, hsa-miR-9-3p, hsa-miR-92a-1-5p, hsa-miR-92a-2-5p, hsa-miR-92a-3p, hsa-miR-92b-3p, hsa-miR-93-5p, hsa-miR-935, hsa-miR-95-5p, hsa-miR-96-5p, hsa-miR-98-3p, hsa-miR-98-5p, hsa-miR-99a-5p
